Organism: Bos taurus
Source: Gene Ontology annotations
Aspect: biological process
Evidence codes: IEA electronic annotation; ISS sequence or structural similarity

Genes annotated directly (4):
- POGLUT2 (protein O-glucosyltransferase 2): involved in, IEA
- GXYLT1 (glucoside xylosyltransferase 1): involved in, IEA
- GXYLT2 (glucoside xylosyltransferase 2): involved in, IEA
- POGLUT1 (protein O-glucosyltransferase 1): involved in, ISS; IEA

GO term: protein O-linked glycosylation via glucose
A glycoprotein biosynthetic process starting with the covalent linkage of a glucose via a beta-glycosidic bond to the oxygen atom of a serine, threonine or tyrosine side chain in a protein, which can be further elongated with the sequential addition of sugar units resulting in the formation of a protein O-linked glycan.
Identifier: GO:0180059
Parent terms: is a protein O-linked glycosylation
